# C1q Deficiency 2

Organism: Homo sapiens
Source: Rat Genome Database disease ontology annotations
Evidence codes: IAGP association of genotype and phenotype

A C1q deficiency caused by homozygous mutation in the C1QB gene on chromosome 1p36.

Genes annotated directly (1):
- C1QB (complement C1q B chain): IAGP from ClinVar; IAGP from OMIM; IAGP from ClinVar PMID:21930969; 2 more

Identifier: DOID:9006341
Synonyms: C1QB-RELATED CONDITION; C1QD2
Parent terms: is a C1q Deficiency
